Organism: Rattus norvegicus
Source: Gene Ontology annotations
Aspect: biological process
Evidence codes: IBA biological aspect of ancestor; IMP mutant phenotype; ISO sequence orthology

Genes annotated directly (8):
- Dll1 (delta like canonical Notch ligand 1): involved in, ISO
- Fzd4 (frizzled class receptor 4): acts upstream of or within, ISO
- Hif1an (hypoxia inducible factor 1 subunit alpha inhibitor): involved in, IBA
- Myof (myoferlin): involved in, ISO
- Nrp1 (neuropilin 1): involved in, IBA
- Tmem204 (transmembrane protein 204): acts upstream of or within, ISO | involved in, IBA
- Vegfc: involved in, IMP PMID:11683876
- Vegfd: involved in, IMP PMID:11683876

Further genes annotated to more specific terms (26):
Mir10b, Epn2, Fgf9, Mt3, Mir10a, Hgs, Emilin1, Hif1a, Mmrn2, Dab2ip, Grb10, Hhex, Cadm4, Fgf10, Mir200c, Nedd4, Fgf18, Prkcb, Mir1224, Prkd2, Cnmd, Ptpn1, Vegfb, Robo1, Pdcd6,
Mir296

GO term: regulation of vascular endothelial growth factor receptor signaling pathway
Any process that modulates the frequency, rate or extent of vascular endothelial growth factor receptor signaling pathway activity.
Identifier: GO:0030947
Synonyms: regulation of vascular endothelial growth factor receptor signalling pathway; regulation of VEGF receptor signaling pathway; regulation of VEGF receptor signalling pathway
Parent terms: is a regulation of signal transduction; is a regulation of cellular response to growth factor stimulus
Regulates: regulates vascular endothelial growth factor receptor signaling pathway
Child terms with annotated genes: negative regulation of vascular endothelial growth factor receptor signaling pathway (12); positive regulation of vascular endothelial growth factor receptor signaling pathway (14)
